Gene set: Osajin CTD 00004306
Species: Homo sapiens
Database: Enrichr library DSigDB
Set type: genes related to a drug: targets, kinase assay hits, perturbation signatures and literature links
Resource: http://tanlab.ucdenver.edu/DSigDB/DSigDBv1.0/

Genes (49):
ACLY ADAM10 ADAM17 ALDH1A1 AQP1 AQP3 AR ATXN2 CD44 CDH1 COL1A1 CYGB DRD3 DSG3 EGF EHMT2 ESR2 FGF1 GALR3 GRN HAS1 HSPB1 IGF1 IL1A IL1B
KL KRT5 MAPT MC1R MT-CO1 NOS2 NOS3 PGR PLOD3 POMC PPARG PTGER1 RAD23A RARA RXRA SENP8 SMAD3 SOD3 SRD5A2 STK33 TDP1 TERT TPT1 TXN
